Organism: Drosophila melanogaster
Source: Gene Ontology annotations
Aspect: biological process
Evidence codes: IBA biological aspect of ancestor; ISS sequence or structural similarity; NAS non-traceable author statement

Genes annotated directly (5):
- nbs (nbs): involved in, NAS PMID:33556205
- Dna2 (DNA replication helicase/nuclease 2): involved in, ISS PMID:35205357
- mre11 (meiotic recombination 11): involved in, NAS PMID:33556205
- rad50 (rad50): involved in, NAS PMID:33556205
- Etl1 (Etl1): involved in, IBA

Complexes and other annotated entities (1):
- MRN double-strand break repair complex: involved in, NAS PMID:33556205

Further genes annotated to more specific terms (7):
- corolla (corolla)
- CtIP (CTBP-interacting protein)
- mei-41 (meiotic 41)
- mei-W68 (meiotic W68)
- mus301 (mutagen-sensitive 301)
- tefu (telomere fusion)
- trem (trade embargo)

GO term: DNA double-strand break processing
The 5' to 3' exonucleolytic resection of the DNA at the site of the break to form a 3' single-strand DNA overhang.
Identifier: GO:0000729
Parent terms: is a DNA metabolic process; part of double-strand break repair
Child terms with annotated genes: meiotic DNA double-strand break processing (5); DNA double-strand break processing involved in repair via single-strand annealing (2)
